Organism: Homo sapiens
Source: Enrichr library TISSUES Curated 2025 (part 2 of 2)
Set type: genes or proteins expressed in a tissue or cell type
Resource: https://tissues.jensenlab.org/Search

Genes, continued:
MTFR2, MTG1, MTHFD1L, MTHFD2, MTIF3, MTMR10, MTMR11, MTMR2, MTMR9, MTO1, MTREX, MTUS1, MTX1, MUC15, MUC16, MUC20, MUC5AC, MUC5B, MVB12A, MVD, MX1, MXD1, MXRA5, MYADM, MYADML2,
MYB, MYBBP1A, MYBPH, MYC, MYCBP, MYCL, MYEF2, MYH14, MYH9, MYL12A, MYL12B, MYL6, MYL6B, MYL9, MYLIP, MYLK, MYO18A, MYO19, MYO1A, MYO9A, MYO9B, MYOF, MYORG, MYRIP, MZF1,
MZT2A, N4BP1, N4BP3, NAA15, NAA25, NAA38, NAA40, NAAA, NAB1, NAB2, NABP1, NACA, NAF1, NAGA, NAGK, NAIF1, NANOS3, NANS, NAPRT, NAPSA, NASP, NAT8, NAV2, NBAS, NBEAL2,
NBR1, NCAM1, NCAPD3, NCAPG, NCAPG2, NCAPH, NCAPH2, NCBP1, NCBP2, NCCRP1, NCDN, NCF1, NCK1, NCK2, NCKAP1, NCKIPSD, NCLN, NCOA2, NCOA4, NCOA7, NCR3LG1, NCS1, NCSTN, NDE1, NDNF,
NDOR1, NDP, NDRG1, NDRG3, NDST1, NDST2, NDUFA10, NDUFA11, NDUFA13, NDUFA5, NDUFAB1, NDUFAF1, NDUFAF7, NDUFB10, NDUFB4, NDUFB7, NDUFC2, NDUFS2, NDUFS8, NDUFV3, NEBL, NECAB3, NECAP2, NECTIN3, NECTIN4,
NEDD4L, NEDD9, NEK1, NEK11, NEK2, NEK3, NEK6, NELFA, NELFB, NEMF, NEMP1, NENF, NES, NETO2, NF1, NFASC, NFATC2IP, NFATC4, NFE2L2, NFE2L3, NFIB, NFIL3, NFKB1, NFKBIB, NFKBID,
NFKBIZ, NFX1, NGDN, NGLY1, NGRN, NHERF1, NHERF2, NHLRC2, NHLRC3, NHP2, NIBAN2, NID1, NID2, NIFK, NIPAL1, NIPAL3, NIPBL, NIPSNAP3B, NKAP, NKAPD1, NKD1, NKD2, NKIRAS1, NLE1, NLK,
NLRC4, NLRC5, NLRP1, NLRP2, NLRP4, NLRP5, NLRX1, NME4, NMI, NMNAT1, NMRAL1, NMRK1, NMU, NMUR2, NNAT, NOA1, NOB1, NOC2L, NOC3L, NOC4L, NOD1, NOG, NOL10, NOL11, NOL9,
NONO, NOP14, NOP2, NOP58, NOP9, NOSIP, NOSTRIN, NOTCH2NLB, NOTCH4, NOTUM, NOX4, NPAS4, NPAT, NPC1, NPC2, NPDC1, NPHP3, NPM1, NPNT, NPR1, NPS, NPY4R2, NR1D1, NR1H2, NR1H3,
NR2C2AP, NR2F1, NR2F6, NR3C1, NRDC, NRF1, NRGN, NRIP3, NRK, NRM, NRN1, NRROS, NRSN2, NRXN3, NSD2, NSD3, NSFL1C, NSMAF, NSMCE2, NSUN2, NSUN4, NSUN5, NSUN6, NT5C2, NT5C3A,
NT5DC3, NT5E, NTAQ1, NTF4, NTHL1, NTRK1, NUBP2, NUCB1, NUCKS1, NUDCD3, NUDT10, NUDT11, NUDT12, NUDT13, NUDT14, NUDT15, NUDT16, NUDT18, NUDT19, NUDT21, NUDT22, NUDT3, NUDT4, NUDT5, NUDT8,
NUFIP2, NUMB, NUP107, NUP133, NUP188, NUP214, NUP37, NUP58, NUP88, NUS1, NUSAP1, NXF1, NXN, NXT1, NXT2, NYNRIN, OAS1, OAS2, OAT, OBI1, OCIAD2, OCM, OCRL, ODAPH, ODF2L,
ODR4, OGA, OGFOD1, OGFOD2, OGFOD3, OGFR, OGN, OGT, OIP5, OLA1, OLAH, OLFML1, OLFML2B, OLIG3, OLR1, OPHN1, OPN3, OPTN, OR51E1, OR7A17, ORAI1, ORAI3, ORC3, ORC4, ORC5,
ORC6, ORMDL1, ORMDL3, OSBP, OSBP2, OSBPL3, OSBPL5, OSBPL6, OSBPL8, OSCP1, OSGEP, OSGEPL1, OSGIN1, OSMR, OSR2, OTOGL, OTUD6B, OTULIN, OTULINL, OVCA2, OVGP1, OVOL1, OVOL2, OXGR1, OXLD1,
OXSM, OXTR, P2RX1, P2RX2, P2RY1, P2RY13, P2RY2, P2RY6, P3H3, P4HA3, P4HTM, PABIR1, PABIR2, PABPC4, PABPN1L, PACS1, PACSIN3, PADI6, PAEP, PAF1, PAFAH1B1, PAFAH1B3, PAGE4, PAICS, PAIP1,
PAIP2, PAK4, PALB2, PALLD, PALM2AKAP2, PAMR1, PAN3, PAPLN, PAPOLA, PAPOLG, PAPPA, PAPPA2, PAPSS1, PAQR7, PAQR8, PARD3, PARD6B, PARD6G, PARK7, PARN, PARP10, PARP14, PARP2, PARPBP, PARS2,
PATL1, PAX4, PAX8, PAXBP1, PAXIP1, PBLD, PCCA, PCCB, PCDH12, PCDHB11, PCDHB5, PCGF1, PCGF2, PCGF6, PCID2, PCK2, PCLO, PCM1, PCMTD1, PCMTD2, PCNA, PCOLCE, PCSK1N, PCSK2, PCSK6,
PCTP, PCYOX1, PDAP1, PDCD11, PDCD6, PDCD6IP, PDCL, PDE12, PDE1A, PDE4D, PDE4DIP, PDE5A, PDE6D, PDE8A, PDF, PDGFC, PDGFRA, PDIA3, PDIA6, PDK4, PDLIM1, PDLIM2, PDLIM5, PDLIM7, PDPK1,
PDPR, PDXDC1, PDXK, PDXP, PEBP1, PECR, PELI1, PELI3, PELO, PEMT, PEPD, PERM1, PERP, PEX14, PEX19, PEX26, PEX3, PEX7, PFDN5, PFKFB3, PFKFB4, PFKP, PFN1, PGA3, PGA4,
PGA5, PGAM4, PGAM5, PGAP2, PGAP3, PGBD2, PGC, PGF, PGGT1B, PGK1, PGLS, PGM1, PGM2L1, PGM3, PGM5, PGR, PGRMC1, PHACTR2, PHC2, PHF1, PHF10, PHF20L1, PHF21A, PHF8, PHKB,
PHKG2, PHLDA1, PHLDA2, PHLDA3, PHLDB1, PHLPP1, PHLPP2, PHRF1, PHYKPL, PI3, PI4K2B, PI4KA, PIBF1, PICALM, PID1, PIDD1, PIGG, PIGH, PIGT, PIGY, PIH1D1, PIK3C3, PIK3R1, PIK3R2, PIKFYVE,
PIM2, PINX1, PIP4K2A, PIP4K2C, PIR, PITPNA, PITRM1, PITX1, PITX2, PJA1, PJA2, PKHD1L1, PKIB, PKM, PKN1, PKN2, PKN3, PKP2, PKP3, PLA2G12A, PLA2G4C, PLA2R1, PLAA, PLAC8, PLAC9,
PLAGL1, PLAT, PLAUR, PLBD1, PLCB1, PLCB2, PLCB3, PLCL2, PLCXD1, PLCXD3, PLD2, PLEC, PLEK2, PLEKHA4, PLEKHA5, PLEKHA7, PLEKHA8, PLEKHF1, PLEKHH1, PLEKHH2, PLEKHH3, PLEKHM1, PLEKHM2, PLGRKT, PLIN2,
PLIN3, PLIN4, PLK1, PLK3, PLLP, PLOD1, PLOD2, PLP1, PLPBP, PLPP2, PLPP3, PLPP7, PLPPR3, PLRG1, PLS3, PLSCR1, PLSCR3, PLTP, PLXDC2, PLXNA2, PLXNB2, PLXND1, PMAIP1, PMEL, PMEPA1,
PMM2, PMPCA, PMVK, PNCK, PNISR, PNKD, PNKP, PNMA2, PNN, PNO1, PNPLA4, PNPLA8, PNPT1, PNRC2, POC1A, PODN, PODNL1, POF1B, POFUT3, POGK, POGLUT1, POGLUT3, POGZ, POLA2, POLD3,
POLDIP2, POLDIP3, POLG2, POLI, POLL, POLM, POLR1A, POLR1D, POLR1E, POLR2F, POLR2H, POLR2I, POLR2J2, POLR2K, POLR2M, POLR3A, POLR3B, POLR3C, POLR3K, POM121, POM121C, POMGNT1, POMGNT2, POMP, POMT1,
POMZP3, POP7, POT1, POTEF, POU1F1, POU2F3, POU4F1, POU5F2, PPA1, PPA2, PPAN-P2RY11, PPARD, PPARG, PPCS, PPDPF, PPHLN1, PPIC, PPID, PPIF, PPIH, PPIL3, PPIP5K1, PPIP5K2, PPM1F, PPM1G,
PPOX, PPP1CA, PPP1CB, PPP1CC, PPP1R13L, PPP1R16A, PPP1R18, PPP1R21, PPP1R7, PPP2CA, PPP2R1A, PPP2R2D, PPP2R3B, PPP2R3C, PPP2R5C, PPP3CA, PPP4C, PPP4R1, PPP4R2, PPP4R3A, PPP4R3B, PPP4R4, PPP5C, PPP6R2, PPP6R3,
PPRC1, PPY, PRDM10, PRDM14, PRDM16, PRDX3, PREB, PRELID1, PRELID3B, PRICKLE1, PRICKLE2, PRIMPOL, PRKAG2, PRKAR1A, PRKAR1B, PRKAR2A, PRKCZ, PRKD1, PRKD2, PRKDC, PRKG1, PRKRA, PRKRIP1, PRLR, PRMT1,
PRMT6, PRMT7, PRMT9, PRNP, PROS1, PROSER3, PROX2, PRPF18, PRPF19, PRPF38A, PRPF38B, PRPF39, PRPF4, PRPF40A, PRPF40B, PRPH2, PRPS2, PRPSAP2, PRR11, PRR13, PRR16, PRR19, PRR5L, PRR7, PRRC1,
PRRC2A, PRRC2C, PRRG1, PRRG4, PRRX2, PRSS23, PRSS36, PRSS8, PRXL2A, PSAT1, PSD4, PSENEN, PSG11, PSG2, PSG3, PSG5, PSG6, PSG8, PSG9, PSIP1, PSMA1, PSMA2, PSMA7, PSMB2, PSMB3,
PSMB6, PSMB7, PSMC3IP, PSMD1, PSMD10, PSMD6, PSME2, PSME3, PSME3IP1, PSMG3, PSPC1, PTAFR, PTBP1, PTCD1, PTCD2, PTCHD1, PTER, PTGDR2, PTGER1, PTGER2, PTGER3, PTGFR, PTGIR, PTGR1, PTGS2,
PTK2, PTK7, PTMA, PTN, PTP4A2, PTPMT1, PTPN1, PTPN11, PTPN23, PTPN6, PTPN9, PTPRA, PTPRB, PTPRC, PTPRD, PTPRE, PTPRG, PTRH1, PTRH2, PTTG1IP, PUF60, PUM1, PUM2, PUM3, PUS10,
PUS3, PVR, PWWP2B, PWWP3A, PXDN, PXYLP1, PYCR1, PYCR2, PYGL, PYGO2, PYROXD2, PYURF, PZP, QARS1, QKI, QPRT, QRICH1, QRSL1, QSER1, QSOX1, R3HDM1, RAB10, RAB11FIP1, RAB11FIP3, RAB12,
RAB13, RAB14, RAB15, RAB17, RAB1A, RAB1B, RAB21, RAB22A, RAB23, RAB24, RAB25, RAB29, RAB30, RAB34, RAB35, RAB3D, RAB3GAP1, RAB4A, RAB5A, RAB5B, RAB6A, RAB7A, RABAC1, RABGAP1, RABL2B,
RACGAP1, RACK1, RAD18, RAD23B, RAD51, RAD51D, RAD54B, RAD54L2, RAG2, RAI14, RALGDS, RAN, RANBP10, RANBP3, RANBP6, RANGRF, RAP1B, RAP1GAP2, RAP2B, RAP2C, RAPGEF1, RARB, RARG, RARS2, RASD2,
RASGRP3, RASL12, RASSF7, RAVER1, RAVER2, RB1, RB1CC1, RBAK-RBAKDN, RBBP4, RBBP8NL, RBCK1, RBFA, RBFOX2, RBL2, RBM10, RBM12, RBM17, RBM19, RBM22, RBM23, RBM25, RBM27, RBM3, RBM33, RBM41,
RBM5, RBM7, RBMX, RBPJ, RBPMS, RBX1, RC3H2, RCAN2, RCAN3, RCBTB1, RCC1L, RCC2, RCE1, RCN1, RDH11, RDH13, RECQL, RECQL4, RECQL5, REEP3, REEP4, RELL1, RELL2, REM2, REPS1,
RESF1, REST, REV1, REXO2, RFC2, RFC3, RFK, RFT1, RFX5, RGMA, RGMB, RGS10, RGS19, RGS2, RGS4, RGS5, RGS7BP, RHBDD2, RHBDF1, RHBDF2, RHBG, RHCG, RHNO1, RHOBTB1, RHOD,
RHOF, RHOT1, RHOT2, RHOXF1, RHPN2, RIC1, RIC8A, RIDA, RIMKLB, RIN2, RIOK2, RIPK1, RIPOR1, RIPOR2, RITA1, RLBP1, RLIM, RMDN3, RMI1, RMP64, RNASE1, RNASE11, RNASE3, RNASE6, RNASE7,
RNASEH1, RNASEH2A, RNASEL, RND2, RND3, RNF103-CHMP3, RNF111, RNF113A, RNF114, RNF115, RNF123, RNF126, RNF13, RNF135, RNF138, RNF144A, RNF144B, RNF146, RNF149, RNF169, RNF17, RNF170, RNF181, RNF187, RNF19A,
RNF20, RNF213, RNF214, RNF216, RNF223, RNF25, RNF31, RNF40, RNF44, RNF7, RNLS, RNMT, RNPEP, ROBO1, ROBO2, ROBO4, ROGDI, RORA, RPAIN, RPE, RPL10A, RPL12, RPL14, RPL15, RPL22,
RPL23, RPL28, RPL29, RPL3, RPL30, RPL32, RPL34, RPL35A, RPL37, RPL39L, RPL41, RPL6, RPL7A, RPL8, RPL9, RPLP0, RPLP1, RPLP2, RPN1, RPN2, RPRD1A, RPRD2, RPRM, RPS10, RPS11,
RPS12, RPS13, RPS14, RPS15, RPS15A, RPS16, RPS17, RPS18, RPS19, RPS2, RPS20, RPS21, RPS23, RPS24, RPS25, RPS26, RPS27, RPS27A, RPS28, RPS29, RPS3, RPS3A, RPS4X, RPS4Y1, RPS5,
RPS6, RPS6KA3, RPS6KB1, RPS7, RPS8, RPS9, RPTOR, RRAD, RRAS, RRAS2, RRBP1, RRM1, RRM2B, RRN3, RRP7A, RRS1, RSAD1, RSBN1, RSBN1L, RSL1D1, RSPH1, RSPO1, RSPO3, RTEL1, RTF1,
RTF2, RTL10, RTN4, RTTN, RUBCNL, RUSC1, RUVBL1, RWDD1, RXFP1, RXRA, RXYLT1, RYK, RYR1, RYR2, RYR3, S100A11, S100A2, S100A4, S100A6, S100A9, S100P, S1PR1, S1PR3, SACK1D, SACK1F,
SACK1H, SACS, SAE1, SAMD1, SAMD10, SAMD4A, SAMD4B, SAMD9L, SAMHD1, SAP30BP, SAR1B, SARAF, SARS1, SART1, SART3, SASH1, SAYSD1, SBF1, SBF2, SBNO1, SBSN, SCAF4, SCAMP3, SCAND3, SCARA3,
SCARB2, SCARF1, SCCPDH, SCD, SCFD1, SCFD2, SCGB1D1, SCIN, SCML2, SCN1B, SCN3A, SCNN1A, SCNN1G, SCO1, SCO2, SCOC, SCPEP1, SCRN2, SDAD1, SDC1, SDC4, SDCBP2, SDCCAG8, SDF2, SDF2L1,
SDHA, SDHB, SDR39U1, SDR9C7, SDSL, SEC13, SEC14L2, SEC16A, SEC16B, SEC23B, SEC23IP, SEC31A, SEC61A1, SEL1L3, SELE, SELENOF, SELENOW, SELPLG, SEMA3F, SEMA4A, SEMA5B, SEMA7A, SENP1, SENP3, SENP5,
SENP7, SENP8, SEPHS1, SEPSECS, SEPTIN10, SEPTIN6, SEPTIN7, SEPTIN8, SERAC1, SERBP1, SERGEF, SERINC2, SERINC3, SERP1, SERPINA1, SERPINB1, SERPINB13, SERPINB2, SERPINB6, SERPINB8, SERPINB9, SERPINE1, SERPING1, SERPINH1, SERTAD1,
SERTAD3, SESN1, SETD3, SETD5, SETDB1, SETMAR, SETX, SF3A1, SF3B6, SFI1, SFRP4, SFSWAP, SFTPD, SFXN1, SFXN4, SGCB, SGCD, SGF29, SGK1, SGO1, SGO2, SGPP1, SGTA, SGTB, SH2D3A,
SH2D3C, SH2D4A, SH3BGRL2, SH3BP1, SH3BP2, SH3BP4, SH3BP5, SH3D19, SH3GL1, SH3GLB1, SH3KBP1, SH3RF1, SH3YL1, SHARPIN, SHB, SHCBP1, SHFL, SHISA5, SHKBP1, SHMT2, SHTN1, SIDT2, SIGLEC6, SIK3, SIL1,
SINHCAF, SIPA1, SIPA1L2, SIRAL1, SIRAL2, SIRPA, SIRPB1, SIRPG, SIRT7, SIVA1, SKA1, SKA3, SKIC8, SKIL, SKP1, SLBP, SLC11A2, SLC12A6, SLC12A9, SLC13A3, SLC15A3, SLC16A10, SLC16A4, SLC16A5, SLC17A5,
SLC18A2, SLC19A1, SLC19A2, SLC19A3, SLC1A1, SLC1A4, SLC20A2, SLC22A11, SLC22A23, SLC23A1, SLC25A10, SLC25A11, SLC25A13, SLC25A17, SLC25A2, SLC25A24, SLC25A26, SLC25A3, SLC25A32, SLC25A36, SLC25A37, SLC25A39, SLC25A46, SLC25A5, SLC25A6,
SLC26A11, SLC26A2, SLC27A1, SLC27A2, SLC29A1, SLC29A2, SLC29A3, SLC2A11, SLC2A4RG, SLC2A9, SLC30A2, SLC30A5, SLC30A6, SLC30A7, SLC30A9, SLC31A2, SLC33A2, SLC35A3, SLC35A4, SLC35B2, SLC35C1, SLC35D1, SLC35D2, SLC35E1, SLC35E2B,
SLC35E3, SLC35F6, SLC36A1, SLC38A1, SLC38A9, SLC39A1, SLC39A2, SLC39A3, SLC39A4, SLC39A8, SLC39A9, SLC3A2, SLC40A1, SLC41A2, SLC43A2, SLC44A2, SLC49A4, SLC4A7, SLC4A9, SLC52A1, SLC52A2, SLC52A3, SLC5A3, SLC5A6, SLC61A1,
SLC67A1, SLC67A2, SLC68A1, SLC6A15, SLC6A4, SLC6A6, SLC7A1, SLC7A11, SLC7A4, SLC7A5, SLC7A6OS, SLC7A7, SLC7A8, SLC8A1, SLC9A1, SLC9A7, SLC9A8, SLC9A9, SLCO2B1, SLFN13, SLFN5, SLK, SLMAP, SLPI, SLURP1,
SLX1A, SLX1B, SMAD1, SMAD2, SMAD3, SMAD4, SMAD5, SMAD6, SMAD7, SMAP1, SMARCD2, SMARCD3, SMC5, SMC6, SMIM12, SMIM15, SMIM29, SMIM44, SMN1, SMN2, SMOC2, SMOX, SMPDL3A, SMTN, SMU1,
SMUG1, SMYD5, SNAI2, SNAP23, SNAP47, SNCA, SNF8, SNRNP200, SNRNP40, SNRNP48, SNRNP70, SNRPB2, SNRPD2, SNRPE, SNRPG, SNRPN, SNUPN, SNW1, SNX1, SNX12, SNX13, SNX14, SNX17, SNX18, SNX2,
SNX27, SNX4, SNX5, SNX7, SOAT1, SOCS3, SOCS4, SOCS5, SOD1, SOD2, SON, SORBS1, SORBS3, SOS1, SOS2, SOX10, SOX13, SOX15, SOX18, SOX4, SP100, SP140, SP3, SP4, SP6,
SP7, SPACA9, SPAG7, SPARC, SPARCL1, SPATA20, SPATA24, SPATC1L, SPATS2, SPATS2L, SPCS1, SPDL1, SPEG, SPG7, SPHK1, SPHK2, SPIN2B, SPIN4, SPINDOC, SPINT1, SPINT2, SPINT4, SPNS1, SPON1, SPON2,
SPOP, SPOUT1, SPPL2A, SPRED2, SPRR1B, SPRY4, SPRYD4, SPSB2, SPTAN1, SPTLC1, SPTLC3, SPX, SQSTM1, SRD5A2, SRD5A3, SREBF1, SREK1IP1, SRFBP1, SRGAP1, SRP14, SRP54, SRPRA, SRPX, SRPX2, SRRM2,
SRSF1, SRSF10, SRSF11, SRSF2, SRSF3, SRSF6, SRSF7, SRSF8, SRXN1, SSB, SSBP1, SSBP2, SSBP3, SSH3, SSNA1, SSR1, SSR4, SSRP1, SSU72, SSUH2, SSX1, SSX2, SSX2B, ST3GAL1, ST3GAL3,
ST3GAL4, ST3GAL5, ST3GAL6, ST6GAL1, ST6GAL2, ST6GALNAC3, ST7L, STAC2, STAP2, STARD10, STARD13, STARD3, STARD7, STARD8, STARD9, STAT1, STAT3, STAT5A, STAT6, STAU1, STAU2, STEAP3, STIL, STIM1, STK11,
STK17A, STK17B, STK24, STK25, STK26, STK33, STK38, STK38L, STK40, STN1, STON1, STOX1, STRA6, STRADB, STRBP, STRIP1, STS, STT3B, STX11, STX16, STX4, STX5, STX7, STYX, SUB1,
SUCLA2, SUCLG2, SUDS3, SUGT1, SULT1A1, SULT1A3, SULT1A4, SULT2B1, SUMF1, SUMF2, SUMO1, SUN1, SUPT4H1, SUPT6H, SUPT7L, SUSD1, SUSD4, SUSD6, SUZ12, SV2A, SVEP1, SVIP, SVOPL, SWSAP1, SYAP1,
SYCP2L, SYDE1, SYNCRIP, SYNE1, SYNE2, SYNGAP1, SYNJ1, SYNJ2BP, SYNM, SYPL2, SYT8, SYTL1, SYTL4, SYTL5, TAAR1, TAC3, TAC4, TACC1, TACC2, TACO1, TACR1, TACR3, TACSTD2, TADA2B, TAF10,
TAF1D, TAF2, TAF3, TAF6, TAF9, TAGLN, TAGLN2, TALDO1, TAMALIN, TANK, TAOK1, TAOK3, TAPBPL, TARS1, TASP1, TATDN3, TBC1D10B, TBC1D19, TBC1D20, TBC1D22A, TBC1D22B, TBC1D23, TBC1D3I, TBC1D4, TBC1D9B,
TBCA, TBCB, TBCCD1, TBCD, TBK1, TBL3, TBP, TBPL1, TBXA2R, TCAF1, TCEA1, TCEA2, TCEAL1, TCEAL4, TCF12, TCF15, TCF21, TCF7L2, TCL1B, TCP11L1, TCTN2, TCTN3, TDP1, TDP2, TDRD3,
TEAD2, TEAD4, TECPR1, TECR, TEDC1, TEK, TELO2, TEN1, TENM4, TENT5B, TEPSIN, TES, TET1, TET2, TEX22, TEX261, TEX46, TFAP2C, TFB2M, TFCP2L1, TFDP2, TFG, TFPI2, TFPT, TFRC,
TGFB1I1, TGFB3, TGFBR1, TGFBR2, TGFBR3, TGIF1, TGIF2, TGM1, TGM2, TGOLN2, THADA, THAP11, THAP2, THAP3, THAP6, THAP8, THBS1, THEM6, THOC1, THOC2, THOC3, THOC5, THOP1, THPO, THRB,
THSD1, THSD4, THTPA, THUMPD3, TIA1, TICAM1, TICRR, TIGD5, TIMELESS, TIMM13, TIMM17B, TIMM9, TIMP1, TIMP2, TIMP3, TINAGL1, TINF2, TIPIN, TIRAP, TJAP1, TJP1, TK1, TKFC, TLCD1, TLE2,
TLE5, TLL1, TLL2, TLN1, TLR3, TLR4, TLR6, TLR7, TLR8, TLR9, TM2D2, TM2D3, TM7SF2, TM7SF3, TMA16, TMBIM1, TMBIM4, TMBIM6, TMC5, TMCO1, TMED3, TMED4, TMED5, TMED7, TMEM100,
TMEM106B, TMEM106C, TMEM109, TMEM11, TMEM115, TMEM117, TMEM126A, TMEM127, TMEM128, TMEM131L, TMEM132A, TMEM139, TMEM140, TMEM144, TMEM147, TMEM14B, TMEM14C, TMEM154, TMEM158, TMEM165, TMEM167B, TMEM168, TMEM170A, TMEM174, TMEM176B,
TMEM177, TMEM178A, TMEM179B, TMEM18, TMEM182, TMEM184B, TMEM184C, TMEM186, TMEM192, TMEM196, TMEM200B, TMEM203, TMEM205, TMEM208, TMEM231, TMEM234, TMEM237, TMEM25, TMEM254, TMEM258, TMEM26, TMEM260, TMEM33, TMEM38A, TMEM39B,
TMEM40, TMEM41A, TMEM42, TMEM43, TMEM44, TMEM45B, TMEM54, TMEM59, TMEM69, TMEM70, TMEM74B, TMEM80, TMEM86B, TMEM87A, TMEM88, TMEM9B, TMIGD2, TMLHE, TMOD1, TMPRSS11B, TMPRSS13, TMPRSS4, TMSB10, TMT1A, TMTC3,
TMUB1, TMUB2, TNFAIP2, TNFAIP8, TNFRSF10A, TNFRSF10B, TNFRSF11B, TNFRSF12A, TNFRSF1A, TNFRSF21, TNFRSF25, TNFRSF8, TNFSF10, TNFSF13, TNFSF13B, TNFSF15, TNFSF18, TNIK, TNK2, TNKS2, TNNT2, TNPO3, TNS2, TNS4, TOB1,
TOB2, TOE1, TOGARAM1, TOLLIP, TOM1, TOM1L2, TOMM20, TOMM22, TOMM40, TOMM5, TOMM70, TOPORS, TOR1AIP1, TOR2A, TOR3A, TOX4, TP53BP1, TP53BP2, TP63, TP73, TPBG, TPCN1, TPD52L2, TPGS1, TPGS2,
TPM1, TPM3, TPM4, TPRN, TPST2, TPT1, TRA2A, TRA2B, TRABD, TRAF3IP2, TRAF7, TRAM2, TRAPPC1, TRAPPC11, TRAPPC12, TRAPPC13, TRAPPC14, TRAPPC2, TRAPPC3, TRAPPC6B, TRAPPC9, TRDMT1, TREML2, TRERF1, TRHR,
TRIAP1, TRIB3, TRIM11, TRIM16, TRIM2, TRIM25, TRIM27, TRIM28, TRIM3, TRIM40, TRIM41, TRIM43, TRIM48, TRIM51, TRIM52, TRIM56, TRIM58, TRIM6-TRIM34, TRIM62, TRIM9, TRIML1, TRIML2, TRIP6, TRIR, TRIT1,
TRMT10B, TRMT13, TRMT2B, TRMT44, TRMT6, TRMT61A, TRMT61B, TRMU, TRPC4AP, TRPC6, TRPM7, TRPT1, TRPV6, TRUB2, TSC2, TSC22D1, TSC22D4, TSEN2, TSEN54, TSFM, TSG101, TSHZ2, TSKU, TSPAN14, TSPAN3,
TSPAN6, TSPO, TSPYL2, TSR3, TSTD1, TTC1, TTC14, TTC23, TTC3, TTC39A, TTC4, TTC7A, TTC7B, TTC8, TTF1, TTI1, TTL, TTLL10, TTLL12, TTLL3, TTLL4, TTPAL, TTYH1, TTYH2, TUBB,
TUBB4A, TUBB4B, TUBB6, TUFM, TUFT1, TUSC2, TUT7, TVP23C-CDRT4, TWF1, TWF2, TWIST1, TWSG1, TXLNA, TXLNG, TXN2, TXNDC11, TXNDC12, TXNDC17, TXNIP, TXNL4B, TXNRD1, TXNRD2, TYMS, TYW1, TYW2,
TYW3, UBA1, UBA2, UBA3, UBA52, UBAC2, UBASH3A, UBASH3B, UBC, UBE2B, UBE2C, UBE2D3, UBE2D4, UBE2H, UBE2I, UBE2J2, UBE2K, UBE2M, UBE2N, UBE2Q1, UBE2Q2, UBE2R2, UBE2V2, UBE2W, UBE3C,
UBL5, UBL7, UBN1, UBN2, UBP1, UBQLN2, UBQLNL, UBR1, UBR2, UBR5, UBTF, UBXN1, UBXN2A, UBXN6, UCHL5, UCKL1, UCN, UCN2, UCP2, UEVLD, UFSP2, UGDH, UGP2, UIMC1, UNC119B,
UNC45A, UNC50, UNC93A, UNC93B1, UNG, UNKL, UPF1, UPK1B, UPK3B, UPP1, UQCC3, UQCRC1, UQCRC2, UQCRH, URB1, URGCP, URM1, USB1, USF3, USO1, USP1, USP13, USP14, USP15, USP18,
USP2, USP20, USP22, USP24, USP25, USP27X, USP30, USP32, USP34, USP36, USP39, USP4, USP42, USP46, USP48, USP54, UTP14A, UTP15, UTP25, UTP4, UXS1, UXT, VAMP1, VAMP7, VARS2,
VASN, VAT1, VAX2, VCAM1, VCAN, VCL, VCP, VCPIP1, VDAC2, VGF, VGLL1, VGLL4, VIM, VIRMA, VIT, VMAC, VMP1, VPS11, VPS13A, VPS16, VPS18, VPS26B, VPS29, VPS33B, VPS35,
VPS35L, VPS37D, VPS39, VPS50, VPS51, VPS53, VPS54, VPS72, VPS8, VRTN, VSIG4, VWA1, VWA2, VWA5A, VWF, WASHC3, WASHC4, WBP11, WBP2, WDFY2, WDFY3, WDHD1, WDR1, WDR11, WDR13,
WDR26, WDR33, WDR4, WDR41, WDR5, WDR55, WDR59, WDR5B, WDR70, WDR73, WDR75, WDR90, WDR91, WFDC1, WIPF2, WIPI2, WLS, WNT10A, WNT10B, WNT16, WNT2, WNT4, WNT5A, WNT6, WNT7A,
WSB2, WT1, WTAP, WWC1, WWC3, WWOX, WWP2, WWTR1, XAF1, XBP1, XCL1, XCL2, XIAP, XKRX, XPA, XPO1, XPO5, XPOT, XRCC3, XRCC5, XRCC6, XXYLT1, YAP1, YBX3, YEATS2,
YIF1A, YIF1B, YIPF5, YME1L1, YPEL5, YRDC, YTHDF1, YTHDF2, YWHAE, YWHAQ, YWHAZ, YY1AP1, ZBED1, ZBED2, ZBED5, ZBTB1, ZBTB17, ZBTB18, ZBTB20, ZBTB21, ZBTB26, ZBTB35, ZBTB4, ZBTB41, ZBTB45,
ZBTB48, ZBTB49, ZBTB6, ZBTB7B, ZBTB8A, ZC2HC1C, ZC3H11A, ZC3H14, ZC3H15, ZC3H18, ZC3H4, ZC3H7A, ZC3HAV1, ZCCHC17, ZCWPW1, ZDBF2, ZDHHC1, ZDHHC12, ZDHHC13, ZDHHC16, ZDHHC18, ZDHHC20, ZDHHC24, ZDHHC4, ZDHHC5,
ZFAND2B, ZFAND6, ZFAT, ZFP1, ZFP36, ZFP36L1, ZFP42, ZFPM1, ZFR, ZFYVE16, ZFYVE19, ZFYVE26, ZFYVE28, ZG16B, ZGPAT, ZGRF1, ZKSCAN2, ZKSCAN3, ZKSCAN8, ZMIZ2, ZMPSTE24, ZMYM4, ZNF114, ZNF117, ZNF12,
ZNF134, ZNF14, ZNF16, ZNF160, ZNF165, ZNF174, ZNF175, ZNF184, ZNF19, ZNF205, ZNF211, ZNF213, ZNF22, ZNF224, ZNF235, ZNF251, ZNF256, ZNF26, ZNF273, ZNF28, ZNF280B, ZNF280D, ZNF281, ZNF282, ZNF292,
ZNF3, ZNF30, ZNF322, ZNF326, ZNF333, ZNF343, ZNF346, ZNF35, ZNF350, ZNF354C, ZNF358, ZNF365, ZNF367, ZNF385A, ZNF395, ZNF397, ZNF398, ZNF41, ZNF415, ZNF416, ZNF419, ZNF420, ZNF428, ZNF43, ZNF430,
ZNF431, ZNF432, ZNF433, ZNF44, ZNF440, ZNF444, ZNF446, ZNF449, ZNF461, ZNF462, ZNF48, ZNF493, ZNF500, ZNF503, ZNF507, ZNF511, ZNF512, ZNF513, ZNF524, ZNF529, ZNF530, ZNF544, ZNF549, ZNF551, ZNF558,
ZNF559, ZNF565, ZNF569, ZNF57, ZNF573, ZNF581, ZNF585A, ZNF585B, ZNF600, ZNF605, ZNF606, ZNF607, ZNF613, ZNF614, ZNF615, ZNF622, ZNF625, ZNF627, ZNF629, ZNF638, ZNF639, ZNF646, ZNF654, ZNF655, ZNF660,
ZNF662, ZNF667, ZNF668, ZNF682, ZNF691, ZNF7, ZNF703, ZNF706, ZNF707, ZNF71, ZNF740, ZNF746, ZNF747, ZNF76, ZNF764, ZNF765, ZNF768, ZNF77, ZNF770, ZNF775, ZNF783, ZNF799, ZNF8, ZNF821, ZNF823,
ZNF83, ZNF839, ZNF84, ZNF843, ZNF85, ZNF875, ZNF91, ZNFX1, ZNRD2, ZNRF2, ZP2, ZP3, ZP4, ZRANB1, ZRANB2, ZRANB3, ZSCAN16, ZSCAN21, ZSCAN22, ZSCAN23, ZSCAN26, ZSCAN32, ZSCAN4, ZSCAN5A, ZSWIM8,
ZUP1, ZWILCH, ZXDA, ZXDC, ZYG11B, ZYX, ZZZ3

Gene list: INTERNAL FEMALE GENITAL ORGAN
